Ovarian_Clarke04_28genes
Homo sapiens, GeneSigDB

Table 1. Gene expression affected by >2.5-fold following 6 mg kg-1 i.p. CDDP Italic text indicates genes reported to be transcriptionally regulated by p53. Bold text highlights gene expression altered by >2.5-fold. The columns headed pxn65 and pxn100 are ratios of CDDP-treated gene expression relative to pretreatment control.

Tissue: Ovarian
Study organism: Human
Platform: Custom cDNA Array
Source paper: PMID 15452549, Table11

Genes (28):
WEE1, GSTO1, ENC1, MAPK10, SFRP5, MAPK9, IGFBP2, CDC25C, CDC6, TP53I3, SFRP2, UBC, CDKN1C, TUBA1B, RPL13A, CCNB1, IGF2R, BAK1, HLA-C, LITAF, ING1, CDK4, PCNA, BAX, ADAM17,
RPS9, PRODH, IGFBP6
